# Prolif ic, Muscle

Organism: Mus musculus
Source: singleCellBase
Tissue: Muscle

Markers, PMID 32248062 (2):
- Mik67
- Top2a (topoisomerase (DNA) II alpha)

Papers: Temporal Dynamics and Heterogeneity of Cell Populations during Skeletal Muscle Regeneration
